CDC42BPG (CDC42 binding protein kinase gamma)
Homo sapiens, KEA3, HIPPIE library

Content: binding partners from HIPPIE

Interacting proteins (12):
RNF123 ESR2 FAM167A CDC42 HNRNPL TBK1 RHOQ SFN HSPA8 RNF31 CDC42BPG RAC1
